Organism: Homo sapiens
Source: Harmonizome dataset DrugBank Drug Targets
Set type: drug
Association: protein-drug associations by manual literature curation
Measurement: association by literature curation

Genes (3):
CA1, CA2, CA4

Gene set: Dorzolamide
5,6-Dihydro-4H-thieno[2,3-b]thiopyran-2-sulfonamide 7,7-dioxide in which hydrogens at the 4 and 6 positions are substituted by ethylamino and methyl groups, respectively (4S, trans-configuration). A carbonic anhydrase inhibitor, it is used as the hydrochloride in ophthalmic solutions to lower increased intraocular pressure in the treatment of open-angle glaucoma and ocular hypertension. (Chemical Entities of Biological Interest Ontology, CHEBI_4702)
Link: http://www.drugbank.ca/drugs/DB00869
